microRNA set: ABCA13
Species: Homo sapiens
Database: miEAA, miRTarBase mature

microRNAs (2):
hsa-miR-148b-3p, hsa-miR-218-5p
